Ullrich congenital muscular dystrophy 1C
Homo sapiens, GenCC gene-disease validity submissions

Identifier: MONDO:0958236

Genes (1):
- COL6A3 (collagen type VI alpha 3 chain): definitive (autosomal recessive, G2P) PMID:11992252 PMID:30504588
